WNT5A (Homo sapiens): relations recorded in MSigDB transcription factor motif sets

WNT5A has its expression controlled by CEBPA; CEBPB; ESR1; FOXA1; FOXI1; FOXJ1; FOXO4; GATA1; GATA2; GCM1; GTF3A; IRF1; MAZ; MYB; NRF1; PAX4; POU3F2; SP1; SPI1; SRF; STAT6; TLX2; VDR; VSX1; ZBTB14.
WNT5A has its expression controlled by ZNF384.